Spinal cord compression
Homo sapiens, Human Phenotype Ontology gene annotations

External mechanical compression of the spinal cord.

Identifier: HP:0002176
Synonyms: Pressure on spinal cord
Parent terms: is a Abnormal spinal cord morphology
Child terms with annotated genes: Cervical cord compression (9)

Genes with this phenotype in their diseases (35):
- AKT1 (AKT serine/threonine kinase 1): Proteus syndrome (OMIM:176920)
- ALK (ALK receptor tyrosine kinase): Large/giant congenital melanocytic nevus (ORPHA:626, occasional); Neuroblastoma (ORPHA:635, occasional)
- B2M (beta-2-microglobulin): Variant ABeta2M amyloidosis (ORPHA:314652, occasional)
- B3GALT6 (beta-1,3-galactosyltransferase 6): spondyloepimetaphyseal dysplasia with joint laxity, type 1, with or without fractures (OMIM:271640)
- BRAF (B-Raf proto-oncogene, serine/threonine kinase): Large/giant congenital melanocytic nevus (ORPHA:626, occasional)
- CCND1 (cyclin D1): Multiple myeloma (ORPHA:29073, occasional)
- COG4 (component of oligomeric golgi complex 4): microcephalic osteodysplastic dysplasia, Saul-Wilson type (OMIM:618150, 3/7)
- COL2A1 (collagen type II alpha 1 chain): Spondyloepiphyseal dysplasia congenita (ORPHA:94068, occasional); Kniest dysplasia (ORPHA:485, very rare); Spondyloepimetaphyseal dysplasia congenita, Strudwick type (ORPHA:93346, occasional)
- DDR2 (discoidin domain receptor tyrosine kinase 2): spondyloepimetaphyseal dysplasia-short limb-abnormal calcification syndrome (OMIM:271665)
- DNA2 (DNA replication helicase/nuclease 2): Seckel syndrome 8 (OMIM:615807, 1/2)
- EXT1 (exostosin glycosyltransferase 1): Multiple osteochondromas (ORPHA:321, very rare)
- EXT2 (exostosin glycosyltransferase 2): Multiple osteochondromas (ORPHA:321, very rare)
- EXTL3 (exostosin like glycosyltransferase 3): immunoskeletal dysplasia with neurodevelopmental abnormalities (OMIM:617425, 4/4)
- FLNB (filamin B): Larsen syndrome (OMIM:150250)
- FOXE1 (forkhead box E1): Familial papillary or follicular thyroid carcinoma (ORPHA:319487, occasional)
- GBA1 (glucosylceramidase beta 1): Gaucher disease type 1 (ORPHA:77259, occasional)
- GNAS (GNAS complex locus): Pseudohypoparathyroidism type 1A (ORPHA:79443, occasional)
- HABP2 (hyaluronan binding protein 2): Familial papillary or follicular thyroid carcinoma (ORPHA:319487, occasional)
- HACE1 (HECT domain and ankyrin repeat containing E3 ubiquitin protein ligase 1): Neuroblastoma (ORPHA:635, occasional)
- HBB (hemoglobin subunit beta): Beta-thalassemia intermedia (ORPHA:231222, very rare)
- KIF1B (kinesin family member 1B): neuroblastoma, susceptibility to, 1 (OMIM:256700)
- LIN28B (lin-28 RNA binding posttranscriptional regulator B): Neuroblastoma (ORPHA:635, occasional)
- LMO1 (LIM domain only 1): Neuroblastoma (ORPHA:635, occasional)
- MINPP1 (multiple inositol-polyphosphate phosphatase 1): Familial papillary or follicular thyroid carcinoma (ORPHA:319487, occasional)
- MYCN (MYCN proto-oncogene, bHLH transcription factor): Neuroblastoma (ORPHA:635, occasional)
- NRAS (NRAS proto-oncogene, GTPase): Large/giant congenital melanocytic nevus (ORPHA:626, occasional)
- PHEX (phosphate regulating endopeptidase X-linked): X-linked dominant hypophosphatemic rickets (OMIM:307800); X-linked hypophosphatemia (ORPHA:89936, occasional)
- PHOX2B (paired like homeobox 2B): Neuroblastoma (ORPHA:635, occasional)
- RAF1 (Raf-1 proto-oncogene, serine/threonine kinase): Large/giant congenital melanocytic nevus (ORPHA:626, occasional)
- RMP64 (ribonuclease MRP subunit p64): anauxetic dysplasia 3 (OMIM:618853, 1/5)
- SCARB2 (scavenger receptor class B member 2): Gaucher disease type 1 (ORPHA:77259, occasional)
- SLC26A2 (solute carrier family 26 member 2): Diastrophic dysplasia (ORPHA:628, occasional); diastrophic dysplasia (OMIM:222600)
- SOX5 (SRY-box transcription factor 5): Large/giant congenital melanocytic nevus (ORPHA:626, occasional)
- TRPV4 (transient receptor potential cation channel subfamily V member 4): autosomal dominant brachyolmia (OMIM:113500)
- ZEB2 (zinc finger E-box binding homeobox 2): Large/giant congenital melanocytic nevus (ORPHA:626, occasional)

Further genes annotated to more specific terms (8):
ARSL, COMP, CREBBP, EP300, IDS, IDUA, NFIX, RMRP
